Organism: Homo sapiens
Source: ChEA3 tissue library, skin
Content: genes co-expressed with the factor in samples of this tissue

Co-expressed genes (300):
MAPKAPK2, CDC42EP1, GNB2, ARHGDIA, GSK3A, RAB5C, RAB1B, CRTC2, CLPTM1, HSF1, MGAT4B, MAP7D1, AKT1S1, GRINA, KLF16, SCAF1, RAB35, TMEM184B, TLE5, CTDNEP1, ZNF865, CHMP4B, CIZ1, PRKACA, SORBS3,
WIZ, RAB11B, ZNF653, STX5, PNPLA2, REXO1, WDTC1, CHMP1A, PPP2R5B, ATP6V0C, TICAM1, MAP2K2, FURIN, PPP6R1, TSC22D4, GNA11, INF2, HGS, AP2A1, TFE3, ZNF777, RBM42, CIC, FBRS, EHD1,
ZBTB45, ATN1, DLGAP4, VPS37C, GRN, SYVN1, CANT1, SCYL1, FZR1, CAPNS1, MAPK7, ERF, MED25, PPDPF, FKBP8, PTPN23, UBALD1, LRP10, YKT6, DLST, DAPK3, SZRD1, UBE2Z, SCAMP4, WBP2,
PPP1R18, MLLT1, TNFRSF1A, EVI5L, ARL8A, KLC2, ATXN7L3, PACS1, PLEKHM2, ZER1, ATXN2L, ZNF598, SDF4, NUCB1, ZDHHC1, SHKBP1, SRC, TMEM259, CAMTA2, FAM89B, CORO1B, ZYX, SGTA, ZFAND3, PPP1R9B,
ZC3H3, SF3A2, CTDSP1, EPN1, PITPNM1, GPR137, ZDHHC18, GNAI2, STARD3, PLXNB2, NELFB, TPD52L2, ELF4, UBXN6, MYO1C, MARK4, BCL9L, PFN1, OTUD5, RAB11FIP5, LMF2, MAF1, BTBD2, TOLLIP, HNRNPUL2-BSCL2,
BAG6, STRN4, TGFB1, RPL28, SF3B4, CD151, ACTN4, PEA15, SLC75A1, RIPOR1, RALY, TRAF7, CNOT3, P4HB, NSMF, ZNF358, CDK16, USF2, CPTP, CSNK1D, NAPA, TESK1, MEF2D, RPS6KA4, GPC1,
CAPN1, PTMS, ELK1, SLC9A1, PIK3R2, HOMER3, SIRT6, CHPF, MAPRE3, UPF1, RP1-130H16.18, PIEZO1, PCBP1, CYB5R3, RIC8A, ZDHHC5, LAMP1, NDST1, GIPC1, STUB1, MED16, TMEM250, RNF167, ABHD8, G6PD,
LRRC73, GNAS, SLC52A2, DRAP1, TRIP6, AC006449.1, AC006449.2, DDA1, ARHGAP23, RXRB, RFNG, VASP, CHTF8, CEP170B, PPP1R12C, SLC2A4RG, ATF6B, RP11-603B24.2, BCAR1, UBE2J2, IRAK1, KCTD5, ZNF787, CDIPT, GIT1,
RARA, MLF2, CSNK1G2, TBC1D10B, TBC1D9B, MBOAT7, RAD23A, NFKBIL1, FLII, ZNF205, SH3GL1, PLCD3, BCL2L1, RANBP3, DOHH, ARHGEF2, PCNX3, INTS15, TRIP10, SCAMP2, TNIP1, QSOX1, MAFK, CCDC106, RNF126,
UBTD1, PI4K2A, SIN3B, RP11-989E6.13, NIBAN2, TAGLN2, CDC37, GJD3, AKT1, MAP2K7, SSH3, CD81, SHARPIN, PIP5K1C, SUPT5H, PRCC, B4GALT2, CASKIN2, SART1, MBD6, PDLIM4, FPGS, UBAP1, CFL1, OGFR,
CNOT12, CSK, GYS1, PSKH1, TBC1D25, DAB2IP, GDI1, MED15, DVL3, UBALD2, NCOR2, DYRK1B, ARSA, SEC61A1, TNIP2, GNB1, TRABD, SLC39A13, SAMD4B, ZNF282, NFKB2, ABHD12, U2AF2, SLC25A23, TMUB1,
SLC38A10, ABHD16B, DNAJC5, COPE, PAF1, POLDIP2, ISY1-RAB43, EEFSEC, GBF1, RELB, ARAF, ANAPC2, INPPL1, PWWP2B, TMED9, PPP4C, HM13, FTH1, BOK, RIN3, DGKZ, TPRA1, TP53I13, INO80E, TNFRSF12A

Transcription factor: RELA (RELA proto-oncogene, NF-kB subunit)
